Organism: Mus musculus
Source: miEAA, NPInter mature

microRNAs (47):
mmu-miR-105 mmu-miR-106a-5p mmu-miR-106b-3p mmu-miR-125b-2-3p mmu-miR-130a-3p mmu-miR-130b-3p mmu-miR-130c mmu-miR-142a-3p mmu-miR-17-3p mmu-miR-1902 mmu-miR-1968-5p mmu-miR-19a-3p mmu-miR-19b-3p mmu-miR-20a-3p mmu-miR-20b-3p mmu-miR-216a-5p mmu-miR-290a-3p mmu-miR-291a-3p mmu-miR-291b-3p mmu-miR-292a-3p mmu-miR-294-3p mmu-miR-295-3p mmu-miR-301a-3p mmu-miR-301b-3p mmu-miR-302a-3p
mmu-miR-302b-3p mmu-miR-302d-3p mmu-miR-374b-3p mmu-miR-376c-3p mmu-miR-384-3p mmu-miR-466i-3p mmu-miR-467a-3p mmu-miR-467b-3p mmu-miR-467c-5p mmu-miR-467d-3p mmu-miR-491-5p mmu-miR-494-3p mmu-miR-542-3p mmu-miR-6341 mmu-miR-6383 mmu-miR-6389 mmu-miR-669b-5p mmu-miR-690 mmu-miR-691 mmu-miR-721 mmu-miR-759 mmu-miR-93-3p

microRNA set: Tgfbr2
